microRNA set: Tspyl3
Species: Mus musculus
Database: miEAA, miRTarBase mature

microRNAs (1):
mmu-miR-223-3p
